# negative regulation of cell population proliferation (GO:0008285)

Organism: Mus musculus
Source: miEAA, GO Annotations mature

microRNAs (2):
- mmu-miR-487b-3p
- mmu-miR-124-3p
